HOXB6 (homeobox B6)
Homo sapiens, ChEA3 tissue library, circulatory

Content: genes co-expressed with the factor in samples of this tissue

Co-expressed genes (300):
HOXB8, SLC16A13, SLC4A11, APLN, HOXB5, HOXB4, HOXB3, CCDC188, FAM3D, TACSTD2, COL27A1, ABI3, TEPSIN, TRIM46, TSPEAR, NYAP1, EFNA4, TRPV4, HPCAL1, SPACDR, GNB3, PLXND1, RHPN1, DUSP8P5, SLC9A5,
OSBPL7, ADGRG1, B3GNT8, MMP25, CTD-2135J3.4, BORCS6, GPAA1P1, CDK2AP2P2, HID1, HOXB7, C17orf67, CEL, CMTM1, MGAT5B, ABCG4, PHOSPHO1, SH2D3C, RP11-100G15.7, RP11-302M6.4, CLEC4GP1, RP11-34P13.16, LRRC20, DUX4L50, TCF15, PRR29,
LRRC3, F8A2, CBARP, TBC1D3D, SULF2, FAM171A2, TBC1D3, HBQ1, RP13-104F24.3, SEMA6B, ICAM2, SEMA3F, AC129492.1, GGA3, SGSH, ZGLP1, RP11-290H9.2, C19orf81, PLEKHG4, SIN3B, ALOX12, CTA-963H5.5, CLDN15, DIPK2B, SYCE1L,
AC018755.16, CLMB, RP11-599B13.6, EPOR, CTXN1, SAXO4, FAM167B, RGS11, KIF28P, HSD17B1P1, CHAD, CERS1, PCSK4, SAMD14, LTB4R2, SCNN1D, C11orf91, TSC22D4, SAMD10, ZDHHC8, ANKRD13B, MYPOP, AC004837.3, PIAS4, XKR8,
PLPPR3, ZNF775, MINK1, ENGASE, JUP, GRN, RP11-178C3.8, KRTAP5-2, ROBO4, TOP3B, EXD3, HCFC1R1, ZNF341, TRBJ2-7, RP11-793H13.10, GPSM3, ZNF710, TDRD10, HSPA12B, SEMA4G, TMEM240, KAT2A, SLC26A11, ARHGEF15, KRT19,
HES7, SDCBP2, SH3RF3, TBKBP1, ZNF444, TSPAN15, ZNF524, ENG, GMIP, KANK3, RP11-565P22.6, VSIG2, TXNRD2, PLEKHG5, LCN6, RP11-34P13.15, CACNB3, PXN, ACSF2, VILL, FOXA1, TOR4A, GDPD3, CCDC154, KLHDC9,
OPRL1, INCA1, TMEM94, PWWP2B, ACBD4, IGSF23, SPHK2, ZDHHC1, HOXA1, GNRHR2P1, GPAA1P2, RGS19, INO80B, PLAAT1, SH2B1, OR10AC1, LRCH4, LOC440461, TNFRSF25, LIMD2, LMTK1, FOXO6, TMEM102, GRAP, PGAP6,
ATP6V0A4, ZFP92, UBTD1, FBXL19, ZBTB45, TNFRSF6B, OXCT2P1, SLC45A3, CCDC159, LMTK3, IL32, FRS3, SPAAR, DTX2P1, MYLK2, GOLGA8K, RP11-274B21.3, DOCK6, COL4A6, RAI1, SLC25A35, INPP5E, HSD17B14, URAHP, AK1,
IMPDH1P10, FHOD1, RP11-235E17.2, EPHB2, PGS1, SAP25, PLXNB3, SPINDOC, MADCAM1, NRGN, C1orf35, CDH24, HEXD, FBXW9, TH, CD79B, RP11-460N20.3, NDOR1, RNF208, BBC3, TMX2-CTNND1, PVRIG2P, CPSF1, MICALL2, RP11-540D14.8,
BCAR1, DNAAF19, MED24, SCAMP5, VPS9D1, PPP1R35, TMCC2, LRRC75B, SNCG, FAAP100, ZNF692, RP11-322E11.6, FCHO1, PHC1P1, ELMO3, PPOX, NEURL4, TRIM65, TMEM25, GGT8P, ATP6AP1, PCGF2, ANO8, HOXA6, HDAC10,
SCARF1, MED25, SLC43A2, NEURL2, DLG4, TMEM255B, GRIN3B, STX16-NPEPL1, SPATA20, NBEAL2, FAM171A1, HSD17B1, SPTBN5, HOXA4, GAA, RP11-887P2.3, ZFHX2, GNAI2, RP11-1166P10.1, IQSEC3P1, ZNF513, TMUB2, MAPK12, RP11-203M5.6, GPR162,
POLL, NPIPB11, SUMO2P17, RSAD1, HS1BP3, RP11-262H14.5, VPS37D, TUT1, TPBGL, TRIM74, GGT1, CTSZ, SLC33A2, ADAM15, COL17A1, ARSL, TRBV30, HGS, MIR1199, RAPGEFL1, SIGIRR, PPP1R37, HYAL3, RASIP1, RP11-54F2.1
